Organism: Canis lupus familiaris
Source: Gene Ontology annotations
Aspect: biological process
Evidence codes: IEA electronic annotation

Genes annotated directly: involved in, IEA (13):
BCOR, CHD7, EPHB2, EPHB3, FOXE1, GABRB3, INHBA, INTU, MSC, OSR1, PKDCC, TCF21, TGFBR2

Further genes annotated to more specific terms (8):
TGFB2 SMAD4 WNT8A WNT5A LRRC32 WNT3A WNT11 SOX11

GO term: roof of mouth development
The biological process whose specific outcome is the progression of the roof of the mouth from an initial condition to its mature state. This process begins with the formation of the structure and ends with the mature structure. The roof of the mouth is the partition that separates the nasal and oral cavities.
Identifier: GO:0060021
Synonyms: palatum development
Parent terms: is a animal gross anatomical part developmental process
Child terms with annotated genes: secondary palate development (11)
